Organism: Mus musculus
Source: miEAA, GO Annotations indirect mature

microRNAs (18):
mmu-miR-1195, mmu-miR-1199-5p, mmu-miR-124-3p, mmu-miR-146b-5p, mmu-miR-1b-5p, mmu-miR-291b-3p, mmu-miR-3082-5p, mmu-miR-3089-5p, mmu-miR-324-3p, mmu-miR-466b-3p, mmu-miR-466c-3p, mmu-miR-466m-3p, mmu-miR-466o-3p, mmu-miR-466p-3p, mmu-miR-5135, mmu-miR-759, mmu-miR-876-5p, mmu-miR-9-5p

microRNA set: NF-kappaB complex (GO:0071159)
